# collagen-activated signaling pathway

Organism: Homo sapiens
Source: Harmonizome dataset GO Biological Process Annotations 2025
Set type: biological process
Association: gene-biological process associations from curated gene annotations
Measurement: association by literature curation

A series of molecular signals initiated by collagen binding to a cell surface receptor, and ending with regulation of a downstream cellular process, e.g. transcription. (Gene Ontology, GO_0038065)

Genes (9):
- COL4A2 (collagen type IV alpha 2 chain)
- COL4A6 (collagen type IV alpha 6 chain)
- DDR1 (discoidin domain receptor tyrosine kinase 1)
- DDR2 (discoidin domain receptor tyrosine kinase 2)
- GP6 (glycoprotein VI platelet)
- ITGA11 (integrin subunit alpha 11)
- ITGA2 (integrin subunit alpha 2)
- JAK2 (Janus kinase 2)
- UBASH3B (ubiquitin associated and SH3 domain containing B)

Link: http://amigo.geneontology.org/amigo/term/GO:0038065
